GO term: interferon-mediated signaling pathway
Species: Mus musculus
Database: Gene Ontology annotations
Description: The series of molecular signals initiated by type II interferon binding to its receptor on the surface of a target cell, and ending with the regulation of a downstream cellular process, e.g. transcription. Type II interferon is also known as interferon-gamma.
Identifier: GO:0140888
Synonyms: interferon signaling pathway; interferon-activated signaling pathway
Parent terms: is a cytokine-mediated signaling pathway
Child terms with annotated genes: type III interferon-mediated signaling pathway (3); type II interferon-mediated signaling pathway (11); type I interferon-mediated signaling pathway (64)
Aspect: biological process
Evidence codes: IMP mutant phenotype

Genes annotated directly (2):
- Epg5 (ectopic P-granules 5 autophagy tethering factor): acts upstream of or within, IMP PMID:34520306
- Jmjd8 (jumonji domain containing 8): acts upstream of or within, IMP PMID:34957483

Further genes annotated to more specific terms (72):
Ifnar2, Trp53, Ifitm1, Tyk2, Ifnar1, Ikbke, Gm13276, Eif4e2, Jak2, Irf1, Ifna5, Oasl2, Oas3, Ifna12, Ifnab, Irf7, Oas1f, Ifna16, Cul4a, Ifngr1, Sin3a, Pik3c3, Ifitm6, Ifna13, Ifitm2,
Cul3, Ifnb1, Oas1a, Ifna1, Ifna4, Oas1c, Zswim8, Ifitm3, Jak1, Gm13275, Irak1, Ifitm7, Stat2, Oas1d, Oas2, Ifna15, Gm13283, Hdac4, Ifnk, Oas1h, Oasl1, Ube2k, Ifne, Ifna2, Ifna14,
Gm13271, Trex1, Ddb1, Trim6, Ubr4, Irf3, Stat1, Ifna11, Myd88, Trim65, Gpr108, Ifngr2, Rbx1, Ifna9, Ifna6, Cr2, Oas1e, Morc3, Ifih1, Ifng, Ciita, Ifna7
